# prolongation

Organism: Homo sapiens
Source: Harmonizome dataset GeneRIF Biological Term Annotations
Set type: biological term
Association: gene-biological term associations from literature-supported statements describing functions of genes
Measurement: association by literature curation

Genes (33):
ACE MPO CPB2 PLK2 OCRL KCNJ2 IDH1 MYD88 AGT CDKN1B NOS1AP KCNQ1 APOC3 KCNH2 HLA-G CRP CAPRIN1 KCNE1 PDCD1LG2 SCN5A NPPB AKT1 ABCB1 AGTR1 RAB27A
DRD2 IL2RG STAT3 ANKK1 IDH2 ADORA1 TIMP2 TGFB1
